Regulator (lncRNA or gene): SCIRT (stem cell inhibitory RNA transcript)
Species: Homo sapiens
Database: LncTarD

Negatively regulated targets (1):
- MIR146A (microRNA 146a): Atherosclerosis, sponge, cell proliferation(+); PMID 34742341
